# NONO (non-POU domain containing octamer binding) (part 2 of 5)

Organism: Homo sapiens
Source: GTRD 20.06
Method: at least one ChIP-seq meta-cluster of the factor in the promoter, -1000 to +100 bp from the transcription start site

Bound genes, continued:
CUTC, CUX1, CWC15, CWC22, CWC25, CWC27, CWF19L1, CWF19L2, CX3CL1, CXADR, CXCL16, CXCL2, CXCL3, CXorf38, CXorf58, CXXC1, CXXC5, CXXC5-AS1, CYB561, CYB561A3, CYB561D1, CYB561D2, CYB5A, CYB5B, CYB5D1,
CYB5D2, CYB5R1, CYB5R2, CYB5R3, CYB5R4, CYB5R5, CYBA, CYBC1, CYBRD1, CYC1, CYCS, CYFIP1, CYFIP2, CYGB, CYLD, CYP11A1, CYP1A1, CYP20A1, CYP24A1, CYP26B1, CYP27A1, CYP27B1, CYP2E1, CYP2J2, CYP2R1,
CYP2S1, CYP2U1, CYP2W1, CYP3A43, CYP46A1, CYP4F11, CYP4F12, CYP4F2, CYP4F3, CYP4F36P, CYP4V2, CYP51A1, CYP51A1-AS1, CYREN, CYRIB, CYSRT1, CYSTM1, CYTH1, CYTH2, CYTH3, CZIB, CZIB-DT, D2HGDH, DAAM1, DAB1,
DAB2, DAB2IP, DAD1, DAG1, DAGLA, DAGLB, DALRD3, DANCR, DAP, DAP-DT, DAP3, DAPK1, DAPK2, DAPK3, DARS1, DARS1-AS1, DARS2, DAW1, DAXX, DAZAP1, DAZAP2, DBF4, DBF4B, DBI, DBIL5P,
DBN1, DBNDD1, DBNDD2, DBNL, DBP, DBR1, DBT, DCAF1, DCAF11, DCAF12, DCAF13, DCAF15, DCAF16, DCAF17, DCAF4, DCAF5, DCAF6, DCAF7, DCAF8, DCAKD, DCBLD1, DCBLD2, DCDC1, DCDC2, DCK,
DCLRE1A, DCLRE1B, DCLRE1C, DCP1A, DCP1B, DCP2, DCPH1, DCTD, DCTN1, DCTN2, DCTN3, DCTN4, DCTN5, DCTN6, DCTN6-DT, DCTPP1, DCUN1D1, DCUN1D2, DCUN1D3, DCUN1D4, DCUN1D5, DCXR, DCXR-DT, DDA1, DDAH1,
DDAH2, DDB1, DDB2, DDC, DDHD1, DDHD1-DT, DDHD2, DDI2, DDIAS, DDIT3, DDIT4, DDIT4-AS1, DDN-AS1, DDOST, DDR1, DDX1, DDX10, DDX11L5, DDX17, DDX18, DDX19A, DDX19A-DT, DDX19B, DDX21, DDX23,
DDX24, DDX25, DDX27, DDX31, DDX39A, DDX39B, DDX39B-AS1, DDX3X, DDX3Y, DDX41, DDX42, DDX46, DDX47, DDX49, DDX5, DDX50, DDX51, DDX52, DDX54, DDX55, DDX56, DDX59, DDX6, DDX60L, DEAF1,
DECR1, DECR2, DEDD, DEDD2, DEF6, DEF8, DEGS1, DEK, DELE1, DEMA1, DENND10, DENND11, DENND1A, DENND1B, DENND2B, DENND2C, DENND3, DENND3-AS1, DENND4A, DENND4B, DENND4C, DENND5A, DENND5B, DENND5B-AS1, DENND6A,
DENND6A-DT, DENND6B, DENR, DEPDC1, DEPDC1B, DEPDC4, DEPDC5, DEPDC7, DEPP1, DEPTOR, DERA, DERL1, DERL2, DESI1, DESI2, DET1, DEXI, DFFA, DFFB, DGAT1, DGAT2, DGAT2-DT, DGCR2, DGCR6L, DGCR8,
DGKA, DGKD, DGKE, DGKH, DGKK, DGKQ, DGKZ, DGLUCY, DGUOK, DGUOK-AS1, DHCR24, DHCR7, DHCR7-DT, DHDDS, DHFR, DHFR2, DHODH, DHPS, DHRS1, DHRS11, DHRS12, DHRS13, DHRS2, DHRS3, DHRS4,
DHRS4-AS1, DHRS4L1, DHRS4L2, DHRS7, DHRS7B, DHTKD1, DHX15, DHX16, DHX29, DHX30, DHX32, DHX33, DHX34, DHX35, DHX36, DHX37, DHX38, DHX40, DHX57, DHX58, DHX8, DHX9, DIABLO, DIAPH1, DIAPH2,
DIAPH3, DICER1, DICER1-AS1, DIDO1, DIMT1, DIO1, DIP2A, DIP2B, DIP2C, DIPK1A, DIPK2A, DIS3, DIS3L, DIS3L-AS1, DIS3L2, DISC1, DISP2, DISP3, DIXDC1, DKC1, DKFZP434A062, DKK1, DKKL1, DLAT, DLC1,
DLD, DLEU2, DLG1, DLG1-AS1, DLG2, DLG4, DLG5, DLGAP4, DLGAP4-AS1, DLGAP5, DLK1, DLL1, DLL4, DLST, DLX1, DLX2, DLX2-DT, DLX4, DLX6, DMAC2, DMAC2L, DMAP1, DMC1, DMD, DMGDH,
DMTF1, DMTF1-AS1, DMTN, DMWD, DMXL1, DMXL2, DNA2, DNAAF1, DNAAF10, DNAAF19, DNAAF3, DNAAF4, DNAAF4-CCPG1, DNAAF5, DNAAF8, DNAAF9, DNAH14, DNAH2, DNAH7, DNAI1, DNAI4, DNAI7, DNAJA1, DNAJA2, DNAJA2-DT,
DNAJA3, DNAJB1, DNAJB11, DNAJB12, DNAJB14, DNAJB2, DNAJB4, DNAJB5, DNAJB5-DT, DNAJB6, DNAJB9, DNAJC1, DNAJC10, DNAJC11, DNAJC12, DNAJC13, DNAJC14, DNAJC16, DNAJC17, DNAJC18, DNAJC19, DNAJC2, DNAJC21, DNAJC24, DNAJC25,
DNAJC25-GNG10, DNAJC27, DNAJC27-AS1, DNAJC28, DNAJC3, DNAJC3-DT, DNAJC30, DNAJC4, DNAJC5, DNAJC6, DNAJC7, DNAJC8, DNAJC9, DNAJC9-AS1, DNAL1, DNAL4, DNASE1, DNASE1L1, DNASE2, DNLZ, DNM1, DNM1L, DNM1P46, DNM2, DNMBP,
DNMT1, DNMT3A, DNMT3B, DNPEP, DNPEP-AS1, DNPH1, DNTTIP1, DNTTIP2, DOC2A, DOCK1, DOCK2, DOCK4, DOCK5, DOCK6, DOCK7, DOCK7-DT, DOCK8, DOCK9, DOHH, DOK1, DOK4, DOK6, DOLK, DOLPP1, DONSON,
DOP1A, DOP1B, DORIP1, DOT1L, DPAGT1, DPCD, DPF1, DPF2, DPH1, DPH2, DPH3, DPH5, DPH5-DT, DPH6, DPH6-DT, DPH7, DPM1, DPM2, DPM3, DPP3, DPP4, DPP7, DPP8, DPP9, DPY19L1,
DPY19L2P3, DPY19L3, DPY19L3-DT, DPY19L4, DPY30, DPYSL2, DQX1, DR1, DRAM1, DRAM2, DRAP1, DRC10, DRC3, DRC4, DRC5, DRC7, DRC8, DRC9, DRG1, DRG2, DROSHA, DSC2, DSC3, DSCC1, DSCR4,
DSCR8, DSE, DSG2, DSN1, DSP, DSP-AS1, DST, DSTN, DSTYK, DTD1, DTD2, DTL, DTNB, DTNBP1, DTWD1, DTWD2, DTX2, DTX3L, DTX4, DTYMK, DUS1L, DUS2, DUS3L, DUS4L, DUSP1,
DUSP10, DUSP11, DUSP12, DUSP14, DUSP15, DUSP16, DUSP18, DUSP19, DUSP22, DUSP23, DUSP28, DUSP3, DUSP4, DUSP5, DUSP6, DUSP7, DUSP8, DUSP9, DUT, DUT-AS1, DVL1, DVL2, DVL3, DXO, DYM,
DYNC1H1, DYNC1I2, DYNC1LI1, DYNC1LI2, DYNC1LI2-DT, DYNC2H1, DYNC2I1, DYNC2I2, DYNC2LI1, DYNLL1, DYNLL2, DYNLL2-DT, DYNLRB1, DYNLRB2, DYNLT1, DYNLT2, DYNLT2B, DYNLT3, DYNLT4, DYRK1A, DYRK2, DYRK3, DYRK3-AS1, DYRK4, DZANK1,
DZIP3, E2F1, E2F2, E2F3, E2F4, E2F5, E2F6, E2F7, E2F8, E4F1, EAF1, EAF2, EAPP, EARS2, EBAG9, EBF4, EBLN3P, EBNA1BP2, EBP, EBPL, ECD, ECE1, ECE2, ECH1, ECHDC1,
ECHDC2, ECHDC3, ECI1, ECI2, ECI2-DT, ECPAS, ECSIT, ECT2, EDA, EDARADD, EDC3, EDC4, EDEM1, EDEM2, EDEM3, EDF1, EDRF1, EDRF1-DT, EEA1, EED, EEF1A1, EEF1A1P23, EEF1A1P45, EEF1AKMT1, EEF1AKMT2,
EEF1AKMT3, EEF1D, EEF1E1, EEF1G, EEF2, EEF2K, EEF2KMT, EEFSEC, EEIG1, EEIG2, EEPD1, EFCAB11, EFCAB12, EFCAB13, EFCAB14, EFCAB5, EFEMP2, EFHB, EFHC1, EFHD2, EFL1, EFNA1, EFNA3, EFNA4, EFNA4-EFNA3,
EFNB1, EFNB2, EFR3A, EFR3B, EFTUD2, EGFL7, EGFR, EGLN2, EGLN3, EGOT, EGR1, EGR2, EGR4, EHBP1, EHBP1L1, EHD1, EHD2, EHD3, EHD4, EHHADH, EHMT1, EHMT2, EI24, EID2B, EIF1,
EIF1AD, EIF1AX, EIF1AY, EIF1B, EIF2A, EIF2AK1, EIF2AK2, EIF2AK3, EIF2AK3-DT, EIF2AK4, EIF2B1, EIF2B2, EIF2B3, EIF2B4, EIF2B5, EIF2D, EIF2S1, EIF2S2, EIF2S3, EIF3A, EIF3B, EIF3D, EIF3E, EIF3F, EIF3G,
EIF3H, EIF3I, EIF3J, EIF3J-DT, EIF3K, EIF3L, EIF3M, EIF4A1, EIF4A2, EIF4A3, EIF4B, EIF4E, EIF4E2, EIF4EBP1, EIF4EBP2, EIF4EBP3, EIF4ENIF1, EIF4G1, EIF4G2, EIF4G3, EIF4H, EIF5, EIF5A, EIF5A2, EIF5B,
EIF6, EIPR1, ELAC1, ELAC2, ELAPOR2, ELAVL1, ELF1, ELF2, ELF3, ELF4, ELFN1-AS1, ELK1, ELK3, ELK4, ELL, ELL2, ELL3, ELMO2, ELMOD2, ELMOD3, ELOA, ELOA-AS1, ELOB, ELOC, ELOF1,
ELOVL1, ELOVL2, ELOVL2-AS1, ELOVL3, ELOVL5, ELOVL6, ELOVL7, ELP1, ELP2, ELP3, ELP4, ELP5, ELP6, EMBP1, EMC1, EMC1-AS1, EMC10, EMC2, EMC3, EMC4, EMC6, EMC7, EMC8, EMC9, EMD,
EME1, EME2, EMG1, EMG1-1, EMID1, EMILIN1, EMILIN2, EML1, EML2, EML2-AS1, EML3, EML4, EML5, EML6, EMP2, EMSY, EMSY-DT, EMX1, ENAH, ENC1, ENDOD1, ENDOG, ENDOV, ENGASE, ENHO,
ENKD1, ENKUR, ENO1, ENO1-AS1, ENO2, ENO3, ENOPH1, ENOSF1, ENOX2, ENPP1, ENPP3, ENPP4, ENSA, ENSG00000004866, ENSG00000063587, ENSG00000064489, ENSG00000105793, ENSG00000105889, ENSG00000111671, ENSG00000111780, ENSG00000111850, ENSG00000115239, ENSG00000116957, ENSG00000119812, ENSG00000120341,
ENSG00000120709, ENSG00000124224, ENSG00000124593, ENSG00000130703, ENSG00000133961, ENSG00000139323, ENSG00000140650, ENSG00000141858, ENSG00000141979, ENSG00000144455, ENSG00000144785, ENSG00000145979, ENSG00000148362, ENSG00000151327, ENSG00000151611, ENSG00000152926, ENSG00000156273, ENSG00000158169, ENSG00000158747, ENSG00000159216, ENSG00000159239, ENSG00000159247, ENSG00000163602, ENSG00000164053, ENSG00000164616,
ENSG00000165121, ENSG00000166272, ENSG00000166848, ENSG00000167774, ENSG00000167807, ENSG00000168852, ENSG00000169084, ENSG00000169093, ENSG00000170919, ENSG00000171570, ENSG00000174840, ENSG00000176124, ENSG00000176654, ENSG00000176700, ENSG00000176912, ENSG00000176933, ENSG00000177337, ENSG00000178636, ENSG00000178882, ENSG00000180015, ENSG00000180071, ENSG00000180385, ENSG00000181135, ENSG00000181222, ENSG00000182057,
ENSG00000182621, ENSG00000182912, ENSG00000183308, ENSG00000183514, ENSG00000184220, ENSG00000184414, ENSG00000185168, ENSG00000186184, ENSG00000186301, ENSG00000186448, ENSG00000188002, ENSG00000188185, ENSG00000188223, ENSG00000189295, ENSG00000196096, ENSG00000196295, ENSG00000196605, ENSG00000196741, ENSG00000196826, ENSG00000196951, ENSG00000197536, ENSG00000197582, ENSG00000197912, ENSG00000198211, ENSG00000198948,
ENSG00000200084, ENSG00000203321, ENSG00000203441, ENSG00000203497, ENSG00000203546, ENSG00000203709, ENSG00000203761, ENSG00000203804, ENSG00000204055, ENSG00000204060, ENSG00000204685, ENSG00000204860, ENSG00000205464, ENSG00000205534, ENSG00000205794, ENSG00000206417, ENSG00000206828, ENSG00000212127, ENSG00000212978, ENSG00000213160, ENSG00000213297, ENSG00000213888, ENSG00000213999, ENSG00000214189, ENSG00000214265,
ENSG00000214347, ENSG00000214559, ENSG00000214646, ENSG00000214796, ENSG00000214999, ENSG00000215067, ENSG00000215154, ENSG00000215158, ENSG00000215447, ENSG00000215464, ENSG00000215790, ENSG00000215838, ENSG00000215878, ENSG00000216775, ENSG00000217801, ENSG00000217862, ENSG00000218617, ENSG00000219806, ENSG00000220804, ENSG00000221990, ENSG00000223473, ENSG00000223475, ENSG00000223478, ENSG00000223508, ENSG00000223509,
ENSG00000223546, ENSG00000223562, ENSG00000223635, ENSG00000223725, ENSG00000223734, ENSG00000223745, ENSG00000223797, ENSG00000223799, ENSG00000223813, ENSG00000223935, ENSG00000224032, ENSG00000224043, ENSG00000224063, ENSG00000224086, ENSG00000224093, ENSG00000224157, ENSG00000224311, ENSG00000224418, ENSG00000224441, ENSG00000224465, ENSG00000224467, ENSG00000224505, ENSG00000224616, ENSG00000224647, ENSG00000224680,
ENSG00000224713, ENSG00000224786, ENSG00000224897, ENSG00000224916, ENSG00000224988, ENSG00000225039, ENSG00000225138, ENSG00000225264, ENSG00000225398, ENSG00000225407, ENSG00000225422, ENSG00000225446, ENSG00000225513, ENSG00000225642, ENSG00000225675, ENSG00000225727, ENSG00000225774, ENSG00000225806, ENSG00000225808, ENSG00000225850, ENSG00000225880, ENSG00000225905, ENSG00000225975, ENSG00000225981, ENSG00000226085,
ENSG00000226200, ENSG00000226239, ENSG00000226314, ENSG00000226419, ENSG00000226435, ENSG00000226445, ENSG00000226465, ENSG00000226553, ENSG00000226747, ENSG00000226803, ENSG00000226819, ENSG00000226853, ENSG00000226856, ENSG00000226864, ENSG00000226900, ENSG00000226933, ENSG00000226944, ENSG00000227002, ENSG00000227014, ENSG00000227036, ENSG00000227038, ENSG00000227110, ENSG00000227141, ENSG00000227175, ENSG00000227243,
ENSG00000227262, ENSG00000227398, ENSG00000227492, ENSG00000227540, ENSG00000227543, ENSG00000227589, ENSG00000227671, ENSG00000227710, ENSG00000227775, ENSG00000227799, ENSG00000227946, ENSG00000227959, ENSG00000228015, ENSG00000228043, ENSG00000228065, ENSG00000228144, ENSG00000228146, ENSG00000228175, ENSG00000228201, ENSG00000228265, ENSG00000228274, ENSG00000228288, ENSG00000228293, ENSG00000228323, ENSG00000228327,
ENSG00000228350, ENSG00000228393, ENSG00000228485, ENSG00000228616, ENSG00000228624, ENSG00000228695, ENSG00000228782, ENSG00000228791, ENSG00000228801, ENSG00000228816, ENSG00000228835, ENSG00000228933, ENSG00000228976, ENSG00000229167, ENSG00000229273, ENSG00000229388, ENSG00000229539, ENSG00000229582, ENSG00000229666, ENSG00000229766, ENSG00000229862, ENSG00000229931, ENSG00000229947, ENSG00000229970, ENSG00000229988,
ENSG00000230021, ENSG00000230084, ENSG00000230091, ENSG00000230185, ENSG00000230240, ENSG00000230258, ENSG00000230310, ENSG00000230337, ENSG00000230415, ENSG00000230438, ENSG00000230530, ENSG00000230555, ENSG00000230641, ENSG00000230647, ENSG00000230658, ENSG00000230695, ENSG00000230910, ENSG00000230955, ENSG00000231154, ENSG00000231160, ENSG00000231188, ENSG00000231222, ENSG00000231294, ENSG00000231304, ENSG00000231441,
ENSG00000231584, ENSG00000231643, ENSG00000231770, ENSG00000231840, ENSG00000231856, ENSG00000231881, ENSG00000231909, ENSG00000231920, ENSG00000232022, ENSG00000232065, ENSG00000232098, ENSG00000232104, ENSG00000232352, ENSG00000232412, ENSG00000232445, ENSG00000232912, ENSG00000233058, ENSG00000233098, ENSG00000233203, ENSG00000233246, ENSG00000233255, ENSG00000233396, ENSG00000233483, ENSG00000233509, ENSG00000233547,
ENSG00000233723, ENSG00000233797, ENSG00000233871, ENSG00000233902, ENSG00000233937, ENSG00000234233, ENSG00000234350, ENSG00000234352, ENSG00000234494, ENSG00000234509, ENSG00000234535, ENSG00000234571, ENSG00000234636, ENSG00000234678, ENSG00000234816, ENSG00000235042, ENSG00000235058, ENSG00000235084, ENSG00000235151, ENSG00000235189, ENSG00000235214, ENSG00000235280, ENSG00000235494, ENSG00000235501, ENSG00000235514,
ENSG00000235554, ENSG00000235663, ENSG00000235689, ENSG00000235790, ENSG00000235924, ENSG00000235944, ENSG00000235945, ENSG00000236021, ENSG00000236153, ENSG00000236200, ENSG00000236269, ENSG00000236514, ENSG00000236519, ENSG00000236617, ENSG00000236643, ENSG00000236816, ENSG00000236869, ENSG00000236911, ENSG00000236993, ENSG00000237004, ENSG00000237021, ENSG00000237301, ENSG00000237436, ENSG00000237637, ENSG00000237643,
ENSG00000237668, ENSG00000237753, ENSG00000237775, ENSG00000237799, ENSG00000237854, ENSG00000237945, ENSG00000237978, ENSG00000238045, ENSG00000238058, ENSG00000238123, ENSG00000238287, ENSG00000238290, ENSG00000239445, ENSG00000239523, ENSG00000239569, ENSG00000239881, ENSG00000239969, ENSG00000239985, ENSG00000240006, ENSG00000240050, ENSG00000240063, ENSG00000240429, ENSG00000240790, ENSG00000240974, ENSG00000241622,
ENSG00000242073, ENSG00000242242, ENSG00000242337, ENSG00000242797, ENSG00000243024, ENSG00000243225, ENSG00000243479, ENSG00000244036, ENSG00000244167, ENSG00000244239, ENSG00000244255, ENSG00000244513, ENSG00000244560, ENSG00000244619, ENSG00000244627, ENSG00000244649, ENSG00000244879, ENSG00000245059, ENSG00000245281, ENSG00000245322, ENSG00000245468, ENSG00000245694, ENSG00000245750, ENSG00000245768, ENSG00000245904,
ENSG00000245910, ENSG00000245958, ENSG00000246250, ENSG00000246263, ENSG00000246334, ENSG00000246560, ENSG00000246889, ENSG00000246898, ENSG00000246982, ENSG00000247199, ENSG00000247317, ENSG00000247324, ENSG00000247373, ENSG00000247735, ENSG00000247844, ENSG00000248015, ENSG00000248092, ENSG00000248101, ENSG00000248121, ENSG00000248235, ENSG00000248275, ENSG00000248278, ENSG00000248334, ENSG00000248925, ENSG00000249085,
ENSG00000249141, ENSG00000249240, ENSG00000249249, ENSG00000249332, ENSG00000249494, ENSG00000249572, ENSG00000249650, ENSG00000249673, ENSG00000249679, ENSG00000249740, ENSG00000249846, ENSG00000249898, ENSG00000249967, ENSG00000250061, ENSG00000250159, ENSG00000250222, ENSG00000250231, ENSG00000250264, ENSG00000250282, ENSG00000250299, ENSG00000250349, ENSG00000250362, ENSG00000250600, ENSG00000250622, ENSG00000250644,
ENSG00000250938, ENSG00000250999, ENSG00000251131, ENSG00000251298, ENSG00000251396, ENSG00000251445, ENSG00000251450, ENSG00000251461, ENSG00000251484, ENSG00000251685, ENSG00000252139, ENSG00000252211, ENSG00000253133, ENSG00000253172, ENSG00000253257, ENSG00000253320, ENSG00000253390, ENSG00000253394, ENSG00000253395, ENSG00000253552, ENSG00000253582, ENSG00000253603, ENSG00000253618, ENSG00000253631, ENSG00000253669,
ENSG00000253695, ENSG00000253720, ENSG00000253917, ENSG00000254027, ENSG00000254233, ENSG00000254333, ENSG00000254363, ENSG00000254483, ENSG00000254554, ENSG00000254635, ENSG00000254678, ENSG00000254732, ENSG00000254762, ENSG00000254779, ENSG00000254791, ENSG00000254854, ENSG00000254860, ENSG00000254915, ENSG00000254929, ENSG00000254973, ENSG00000254979, ENSG00000255045, ENSG00000255050, ENSG00000255054, ENSG00000255073,
ENSG00000255121, ENSG00000255136, ENSG00000255139, ENSG00000255144, ENSG00000255145, ENSG00000255182, ENSG00000255198, ENSG00000255234, ENSG00000255236, ENSG00000255254, ENSG00000255292, ENSG00000255326, ENSG00000255339, ENSG00000255432, ENSG00000255439, ENSG00000255507, ENSG00000255508, ENSG00000255513, ENSG00000255517, ENSG00000255568, ENSG00000255585, ENSG00000255663, ENSG00000255730, ENSG00000255835, ENSG00000255872,
ENSG00000255921, ENSG00000255992, ENSG00000256028, ENSG00000256030, ENSG00000256073, ENSG00000256100, ENSG00000256206, ENSG00000256276, ENSG00000256377, ENSG00000256407, ENSG00000256500, ENSG00000256566, ENSG00000256591, ENSG00000256594, ENSG00000256632, ENSG00000256646, ENSG00000256742, ENSG00000256825, ENSG00000256861, ENSG00000256950, ENSG00000256966, ENSG00000257052, ENSG00000257135, ENSG00000257155, ENSG00000257252,
ENSG00000257303, ENSG00000257327, ENSG00000257341, ENSG00000257355, ENSG00000257379, ENSG00000257433, ENSG00000257489, ENSG00000257512, ENSG00000257622, ENSG00000257800, ENSG00000257839, ENSG00000257921, ENSG00000258017, ENSG00000258072, ENSG00000258101, ENSG00000258125, ENSG00000258186, ENSG00000258256, ENSG00000258285, ENSG00000258311, ENSG00000258325, ENSG00000258384, ENSG00000258406, ENSG00000258457, ENSG00000258465,
ENSG00000258504, ENSG00000258527, ENSG00000258539, ENSG00000258569, ENSG00000258633, ENSG00000258653, ENSG00000258655, ENSG00000258658, ENSG00000258674, ENSG00000258677, ENSG00000258691, ENSG00000258704, ENSG00000258728, ENSG00000258790, ENSG00000258881, ENSG00000258924, ENSG00000258957, ENSG00000258982, ENSG00000258999, ENSG00000259053, ENSG00000259066, ENSG00000259088, ENSG00000259132, ENSG00000259164, ENSG00000259171,
ENSG00000259215, ENSG00000259251, ENSG00000259275, ENSG00000259316, ENSG00000259319, ENSG00000259347, ENSG00000259349, ENSG00000259353, ENSG00000259363, ENSG00000259409, ENSG00000259424, ENSG00000259425, ENSG00000259430, ENSG00000259498, ENSG00000259522, ENSG00000259560, ENSG00000259577, ENSG00000259579, ENSG00000259595, ENSG00000259641, ENSG00000259685, ENSG00000259687, ENSG00000259699, ENSG00000259717, ENSG00000259738,
ENSG00000259755, ENSG00000259784, ENSG00000259788, ENSG00000259826, ENSG00000259827, ENSG00000259843, ENSG00000259867, ENSG00000259943, ENSG00000259984, ENSG00000260000, ENSG00000260007, ENSG00000260018, ENSG00000260081, ENSG00000260093, ENSG00000260101, ENSG00000260148, ENSG00000260156, ENSG00000260170, ENSG00000260213, ENSG00000260219, ENSG00000260274, ENSG00000260281, ENSG00000260282, ENSG00000260285, ENSG00000260342,
ENSG00000260352, ENSG00000260404, ENSG00000260430, ENSG00000260475, ENSG00000260493, ENSG00000260498, ENSG00000260519, ENSG00000260526, ENSG00000260537, ENSG00000260565, ENSG00000260572, ENSG00000260608, ENSG00000260657, ENSG00000260669, ENSG00000260714, ENSG00000260729, ENSG00000260735, ENSG00000260742, ENSG00000260774, ENSG00000260778, ENSG00000260806, ENSG00000260851, ENSG00000260874, ENSG00000260927, ENSG00000260992,
ENSG00000261002, ENSG00000261029, ENSG00000261054, ENSG00000261067, ENSG00000261071, ENSG00000261130, ENSG00000261147, ENSG00000261202, ENSG00000261220, ENSG00000261242, ENSG00000261420, ENSG00000261423, ENSG00000261427, ENSG00000261431, ENSG00000261459, ENSG00000261471, ENSG00000261485, ENSG00000261514, ENSG00000261553, ENSG00000261575, ENSG00000261595, ENSG00000261645, ENSG00000261691, ENSG00000261717, ENSG00000261832,
ENSG00000261884, ENSG00000261886, ENSG00000262099, ENSG00000262294, ENSG00000262304, ENSG00000262481, ENSG00000262583, ENSG00000262587, ENSG00000262633, ENSG00000262660, ENSG00000262801, ENSG00000262879, ENSG00000263020, ENSG00000263063, ENSG00000263212, ENSG00000263293, ENSG00000263307, ENSG00000263369, ENSG00000263405, ENSG00000263620, ENSG00000263627, ENSG00000263809, ENSG00000263884, ENSG00000263917, ENSG00000263963,
ENSG00000264070, ENSG00000264148, ENSG00000264187, ENSG00000264300, ENSG00000264443, ENSG00000264538, ENSG00000264545, ENSG00000264575, ENSG00000264668, ENSG00000264772, ENSG00000264907, ENSG00000264920, ENSG00000265008, ENSG00000265028, ENSG00000265257, ENSG00000265313, ENSG00000265342, ENSG00000265451, ENSG00000265818, ENSG00000265888, ENSG00000266036, ENSG00000266202, ENSG00000266441, ENSG00000266575, ENSG00000266824,
ENSG00000266865, ENSG00000266904, ENSG00000266929, ENSG00000266950, ENSG00000266969, ENSG00000267001, ENSG00000267002, ENSG00000267059, ENSG00000267140, ENSG00000267173, ENSG00000267179, ENSG00000267228, ENSG00000267239, ENSG00000267261, ENSG00000267278, ENSG00000267280, ENSG00000267282, ENSG00000267314, ENSG00000267321, ENSG00000267322, ENSG00000267334, ENSG00000267340, ENSG00000267385, ENSG00000267395, ENSG00000267416,
ENSG00000267422, ENSG00000267475, ENSG00000267518, ENSG00000267530, ENSG00000267552, ENSG00000267598, ENSG00000267629, ENSG00000267676, ENSG00000267699, ENSG00000267740, ENSG00000267751, ENSG00000267778, ENSG00000267827, ENSG00000267852, ENSG00000267858, ENSG00000267905, ENSG00000268061, ENSG00000268107, ENSG00000268149, ENSG00000268163, ENSG00000268173, ENSG00000268186, ENSG00000268230, ENSG00000268266, ENSG00000268364,
ENSG00000268400, ENSG00000268643, ENSG00000268744, ENSG00000268750, ENSG00000268790, ENSG00000268858, ENSG00000268870, ENSG00000268889, ENSG00000269019, ENSG00000269038, ENSG00000269054, ENSG00000269095, ENSG00000269110, ENSG00000269139, ENSG00000269145, ENSG00000269274, ENSG00000269303, ENSG00000269307, ENSG00000269476, ENSG00000269514, ENSG00000269533, ENSG00000269580, ENSG00000269590, ENSG00000269646, ENSG00000269749,
ENSG00000269755, ENSG00000269859, ENSG00000269921, ENSG00000269961, ENSG00000270024, ENSG00000270136, ENSG00000270177, ENSG00000270200, ENSG00000270299, ENSG00000270316, ENSG00000270332, ENSG00000270344, ENSG00000270419, ENSG00000270421, ENSG00000270504, ENSG00000270533, ENSG00000270604, ENSG00000270607, ENSG00000270673, ENSG00000270761, ENSG00000270775, ENSG00000270876, ENSG00000271002, ENSG00000271040, ENSG00000271099,
ENSG00000271119, ENSG00000271200, ENSG00000271335, ENSG00000271361, ENSG00000271380, ENSG00000271443, ENSG00000271538, ENSG00000271576, ENSG00000271741, ENSG00000271784, ENSG00000271853, ENSG00000271855, ENSG00000271888, ENSG00000271918, ENSG00000271938, ENSG00000271949, ENSG00000271991, ENSG00000272057, ENSG00000272081, ENSG00000272086, ENSG00000272104, ENSG00000272145, ENSG00000272146, ENSG00000272162, ENSG00000272172,
ENSG00000272192, ENSG00000272195, ENSG00000272205, ENSG00000272269, ENSG00000272273, ENSG00000272277, ENSG00000272384, ENSG00000272410, ENSG00000272438, ENSG00000272459, ENSG00000272502, ENSG00000272523, ENSG00000272524, ENSG00000272525, ENSG00000272556, ENSG00000272562, ENSG00000272617, ENSG00000272645, ENSG00000272647, ENSG00000272657, ENSG00000272662, ENSG00000272663, ENSG00000272677, ENSG00000272679, ENSG00000272692,
ENSG00000272693, ENSG00000272721, ENSG00000272741, ENSG00000272752, ENSG00000272762, ENSG00000272772, ENSG00000272822, ENSG00000272853, ENSG00000272888, ENSG00000272894, ENSG00000272896, ENSG00000272916, ENSG00000272921, ENSG00000272931, ENSG00000272933, ENSG00000272967, ENSG00000272969, ENSG00000272980, ENSG00000272994, ENSG00000273004, ENSG00000273015, ENSG00000273047, ENSG00000273066, ENSG00000273084, ENSG00000273106,
ENSG00000273154, ENSG00000273155, ENSG00000273171, ENSG00000273184, ENSG00000273189, ENSG00000273217, ENSG00000273249, ENSG00000273257, ENSG00000273259, ENSG00000273269, ENSG00000273270, ENSG00000273299, ENSG00000273340, ENSG00000273341, ENSG00000273345, ENSG00000273432, ENSG00000273472, ENSG00000273537, ENSG00000273571, ENSG00000273596, ENSG00000273654, ENSG00000273674, ENSG00000273677, ENSG00000273701, ENSG00000273712,
ENSG00000273734, ENSG00000273796, ENSG00000273998, ENSG00000274086, ENSG00000274199, ENSG00000274259, ENSG00000274269, ENSG00000274322, ENSG00000274430, ENSG00000274605, ENSG00000274688, ENSG00000274760, ENSG00000274874, ENSG00000274922, ENSG00000275198, ENSG00000275294, ENSG00000275359, ENSG00000275515, ENSG00000275559, ENSG00000275630, ENSG00000275634, ENSG00000275645, ENSG00000275646, ENSG00000275674, ENSG00000275688,
ENSG00000275823, ENSG00000275944, ENSG00000275948, ENSG00000276087, ENSG00000276089, ENSG00000276116, ENSG00000276141, ENSG00000276185, ENSG00000276302, ENSG00000276428, ENSG00000276470, ENSG00000276538, ENSG00000276784, ENSG00000276805, ENSG00000276991, ENSG00000277072, ENSG00000277108, ENSG00000277112, ENSG00000277142, ENSG00000277306, ENSG00000277444, ENSG00000277460, ENSG00000277524, ENSG00000277583, ENSG00000277599,
ENSG00000277602, ENSG00000277689, ENSG00000277752, ENSG00000277782, ENSG00000277830, ENSG00000278013, ENSG00000278050, ENSG00000278077, ENSG00000278144, ENSG00000278217, ENSG00000278822, ENSG00000278922, ENSG00000278952, ENSG00000279048, ENSG00000279069, ENSG00000279073, ENSG00000279075, ENSG00000279086, ENSG00000279114, ENSG00000279126, ENSG00000279140, ENSG00000279212, ENSG00000279257, ENSG00000279259, ENSG00000279271,
ENSG00000279283, ENSG00000279306, ENSG00000279314, ENSG00000279369, ENSG00000279407, ENSG00000279422, ENSG00000279434, ENSG00000279446, ENSG00000279491, ENSG00000279539, ENSG00000279584, ENSG00000279601, ENSG00000279602, ENSG00000279605, ENSG00000279609, ENSG00000279613, ENSG00000279650, ENSG00000279673, ENSG00000279689, ENSG00000279691, ENSG00000279713, ENSG00000279742, ENSG00000279744, ENSG00000279791, ENSG00000279799,
ENSG00000279840, ENSG00000279859, ENSG00000279862, ENSG00000279865, ENSG00000279879, ENSG00000279884, ENSG00000279886, ENSG00000279901, ENSG00000279988, ENSG00000280032, ENSG00000280040, ENSG00000280046, ENSG00000280129, ENSG00000280152, ENSG00000280161, ENSG00000280178, ENSG00000280186, ENSG00000280187, ENSG00000280211, ENSG00000280233, ENSG00000280247, ENSG00000280277, ENSG00000280302, ENSG00000280303, ENSG00000280331,
ENSG00000280367, ENSG00000280417, ENSG00000280426, ENSG00000280440, ENSG00000280530, ENSG00000280571, ENSG00000280607, ENSG00000280671, ENSG00000280717, ENSG00000280734, ENSG00000280893, ENSG00000280916, ENSG00000280987, ENSG00000281010, ENSG00000281311, ENSG00000281348, ENSG00000281501, ENSG00000281938, ENSG00000282278, ENSG00000282527, ENSG00000282682, ENSG00000282827, ENSG00000282836, ENSG00000282840, ENSG00000282870,
ENSG00000282988, ENSG00000282995, ENSG00000282996, ENSG00000283023, ENSG00000283143, ENSG00000283151, ENSG00000283189, ENSG00000283196, ENSG00000283208, ENSG00000283299, ENSG00000283321, ENSG00000283332, ENSG00000283352, ENSG00000283411, ENSG00000283430, ENSG00000283515, ENSG00000283549, ENSG00000283563, ENSG00000283577, ENSG00000283580, ENSG00000283590, ENSG00000283627, ENSG00000283635, ENTPD1-AS1, ENTPD2,
ENTPD3-AS1, ENTPD4, ENTPD5, ENTPD6, ENTPD7, ENTPD8, ENTR1, ENTREP3, ENY2, EOGT, EOLA2, EOLA2-DT, EP300, EP300-AS1, EP400, EP400P1, EPAS1, EPB41, EPB41L1, EPB41L2, EPB41L4B, EPB41L5, EPC1, EPC1-AS1, EPC2
